PCNA complex
Sus scrofa, Gene Ontology annotations

A protein complex composed of three identical PCNA monomers, each comprising two similar domains, which are joined in a head-to-tail arrangement to form a homotrimer. Forms a ring-like structure in solution, with a central hole sufficiently large to accommodate the double helix of DNA. Originally characterized as a DNA sliding clamp for replicative DNA polymerases and as an essential component of the replisome, and has also been shown to be involved in other processes including Okazaki fragment processing, DNA repair, translesion DNA synthesis, DNA methylation, chromatin remodeling and cell cycle regulation.

Identifier: GO:0043626
Synonyms: PCNA homotrimer; proliferating cell nuclear antigen complex
Parent terms: is a DNA polymerase processivity factor complex; is a nuclear protein-containing complex
Aspect: cellular component
Evidence codes: IBA biological aspect of ancestor

Genes annotated directly (2):
- A0A8W4F847: part of, IBA
- PCNA (proliferating cell nuclear antigen): part of, IBA
